Organism: Homo sapiens
Source: Harmonizome dataset COMPARTMENTS Text-mining Protein Localization Evidence Scores
Set type: cellular component
Association: protein-cellular component associations from automated text-mining of biomedical literature
Measurement: association by text-mining

Genes (9):
BAD HRK ADM BCL2L1 CA2 ESR2 CASP3 BAX DNTT

Set: bad-bcl-2 complex
A heterodimeric protein complex consisting of BAD and BCL-2, members of the Bcl-2 family of anti- and proapoptotic regulators. (Gene Ontology, GO_0097138)
